Organism: Homo sapiens
Source: ChEA3 tissue library, all tissues
Content: genes co-expressed with the factor in samples of this tissue

Co-expressed genes (300):
RP11-383G10.1 RP11-133L14.2 CTD-2623N2.3 RP11-90O23.1 GS1-124K5.7 RP11-420A21.1 ASCL4 OVCH1 HTR4 SNAPC5P1 FGD6 ZNF37CP RP11-700F16.2 HERC2P7 OTUD7B RP11-252A24.8 CLPSL2 RPL21P13 CTC-360J11.4 AC060834.2 RPL21P122 CIPC PSMD12 ZFP30 FAM185BP
CFAP77 C19orf67 SUMO4 NDUFA5 HTN3 TTLL13 NKAP HPSE KCNJ14 RP13-228J13.6 SLC9D1 SUCLG2P4 DPF3 CTD-2006C1.10 POTEC ZNF736 EIF1AD LNP1 USP9YP4 ZNF425 NPIPA2 AC016582.2 RP11-578F21.3 LY6G6F SLC22A16
TAFA4 CTD-2186M15.1 NSA2 CEP78 SPATA2P1 SEL1L2 EEF1B2P3 OR7D2 PTPN14 CLEC1B CTXND1 FCRL5 NR1I3 SRD5A1 RP11-749H20.3 ISM2 MAPRE2 ATP11A RP11-690G19.4 ITGAD RP11-397E7.1 EEF1DP3 RPL37 MED23 TXNDC12
RP11-176H8.1 RP11-453N18.1 CSTL1 RBM7 C15orf61 CPN2 TEX35 CYP2U1 FAM111B GABRR1 EPS15P1 FAM13A ZNF37BP SULT1B1 RP11-286N22.8 RP11-693N9.2 CROT IL12RB2 HTRA4 HHAT NUP133 GDF5-AS1 ALG10 AGBL4 PDCD6IPP2
RP11-680E19.1 RP11-562I5.2 ARMC8 COL24A1 UTP25 IGHVII-23-1 SCART1 RP11-47I22.4 AP000705.8 GLIPR1L2 DSPP ULBP1 ANGEL2 EPPIN PIBF1 EFCAB6 C16orf96 APOL6 ASPA VBP1 ASB4 PTPRVP CTH AL354822.1 DIPK2B
ANKRD36BP2 NANOGP1 RPL29P23 VAV3 ARHGEF10 PDK3 EXOSC10 RP5-1198O20.5 HSPA8P11 TMC2 ADAMTS6 RP11-478C6.6 SSX13P ATP5MJ POLR1G RP13-726E6.2 CARINH LIPC UVSSA NPIPA3 ST6GAL2 USP43 KRT8P24 SIM1 FPR3
NOX5 REST RPUSD2 TNRC18P1 TIGD1 TPK1 SPATA6L BCL2L15 BMS1P17 TNRC18P2 PFN1P2 AL355480.3 ZNF560 FBXO25 RP11-638L3.4 PPM1D PMCHL1 ATOH1 PSMD12P1 AP002962.1 TMEM182 AFF3 DEFB108B MYLK3 ADGRF5
DNAH2 PLA2G5 TMEM62 ODAPH RP4-791K14.2 SMIM31 ACP6 GOLGA2P11 RASA4CP DENND2C GALNTL5 FBXO15 SETMAR SLC4A1AP ZNF285 EYS ZNF224 MLIP SEPTIN12 RP11-1223D19.1 TOGARAM2 RP11-507M3.1 LHCGR EBAG9 OTUD6A
TMEM229B PRKAR2A GLRA1 ARPC3P5 HNF1B GNB1L XAF1 ZC3H11D TRAPPC3L YES1 LDHAL6CP CCDC169 ITGB1BP1 SH2D6 DUX4L9 ATP9B RASA4B ZSCAN30 C10orf67 ATAD2 PHACTR3 CYP46A1 FRK SPATA31A7 AKR7L
KCNE4 NOTCH2NLA HYPK TRAPPC12 PTPRM AL513523.1 AL513523.2 CPQ SNAPC5 SYAP1 GLRA3 DAW1 AC114755.7 DAOA POTEM OMG GAS2L2 TMED8 NEK11 GOLGA8R SRSF12 USP9YP3 FER SCML4 UNC13B
BRI3BPP1 RP11-515E23.1 ASB3 IGFL4 AC019109.1 AC024560.3 HAAO ZFP41 RP11-678L1.1 SPATA31G1 WBP2NL RP11-313J2.1 RPL21P7 RP11-452D2.2 PDZD7 OR7A19P MIX23 CENPBD2P ATE1 NDUFAF6 STPG1 ADAM32 TCTN1 RP1-315G1.1 SZT2
ENTHD1 GFOD2 CABP4 LGR5 VPS54 ZRANB3 ZNF280D PTGIR WFDC12 NXNL2 MFN1 ADGRE4P PDZRN3 AACS KCNV1 CTD-2554C21.2 NAV3 SLC16A4 TXK MAP2K4P1 FOXL2NB ABC7-42404400C24.1 USH2A MIPOL1 REPS2

Transcription factor: ZNF781 (zinc finger protein 781 (pseudogene))
